Organism: Xenopus tropicalis
Source: Gene Ontology annotations
Aspect: biological process
Evidence codes: IBA biological aspect of ancestor

Genes annotated directly (2):
- gls (glutaminase): involved in, IBA
- gls2 (glutaminase 2): involved in, IBA

GO term: L-glutamate biosynthetic process
The chemical reactions and pathways resulting in the formation of L-glutamate, the L enantiomer anion of 2-aminopentanedioic acid.
Identifier: GO:0097054
Synonyms: L-glutamate anabolism; L-glutamate biosynthesis; L-glutamate formation; L-glutamate synthesis
Parent terms: is a glutamate metabolic process; is a glutamate family amino acid biosynthetic process; is a dicarboxylic acid biosynthetic process
